Compound: PD227071
Species: Homo sapiens
Database: Probes & Drugs

Targets (4):
- RORC (RAR related orphan receptor C): biochemical pActivity 5.45
- CYP2C9 (cytochrome P450 family 2 subfamily C member 9): biochemical pActivity 4.8
- CYP3A4 (cytochrome P450 family 3 subfamily A member 4): biochemical pActivity 6.1
- ALDH1A1 (aldehyde dehydrogenase 1 family member A1): biochemical pActivity 4.9
